PMC4748538-12864 2016 2423 MOESM5 ESM.xlsx-Add F 4E Comp Down-Reg genes-Unnamed 2
Homo sapiens, Enrichr library Rummagene signatures

Study: PMC4748538
Set type: gene sets mined from supplementary tables of open-access papers
Resource: https://rummagene.com/

Labelled down (28):
AASS ACSS1 ADCYAP1R1 CAMSAP3 CAPN6 CLDN7 DBI DTX4 EIF4EBP2 ESRRB FASN FBXW4 ISG20 LPIN1 MFSD2A MROH2B MT-ND6 PKP2 PLLP RAB11FIP1 RASD1 RNF145 RRAD SCNN1A STEAP2
THADA TIMP3 TYK2
